Organism: Homo sapiens
Source: Harmonizome dataset GO Biological Process Annotations 2023
Set type: biological process
Association: gene-biological process associations from curated gene annotations
Measurement: association by literature curation

Genes (7):
- IFNA2 (interferon alpha 2)
- SFRP1 (secreted frizzled related protein 1)
- ID2 (inhibitor of DNA binding 2)
- INHA (inhibin subunit alpha)
- IFNL1 (interferon lambda 1)
- INHBA (inhibin subunit beta A)
- IFNB1 (interferon beta 1)

Gene set: negative regulation of lymphocyte differentiation
Any process that stops, prevents, or reduces the frequency, rate or extent of lymphocyte differentiation. (Gene Ontology, GO_0045620)
Link: http://amigo.geneontology.org/amigo/term/GO_0045620
